Set: creb3l3
Species: Homo sapiens
Database: Harmonizome dataset GeneRIF Biological Term Annotations
Description: cAMP responsive element binding protein 3-like 3. This gene encodes a member of the basic-leucine zipper family and the AMP-dependent transcription factor family. The encoded protein is localized to the endoplasmic reticulum and acts as a transcription factor activated by cyclic AMP stimulation. The encoded protein binds the cyclic AMP response element (CRE) and the box-B element and has been linked to acute inflammatory response, hepatocellular carcinoma, triglyceride metabolism, and hepcidin expression. Alternative splicing results in multiple transcript variants. [provided by RefSeq, Dec 2012] (NCBI Entrez Gene Database, 84699)
Set type: biological term
Association: gene-biological term associations from literature-supported statements describing functions of genes
Measurement: association by literature curation

Genes (2):
MIR802 CREB3L3
